# L-tryptophan

Organism: Homo sapiens
Source: DSigDB
Evidence: ChEMBL activity

Targets (3):
- BAZ2B (bromodomain adjacent to zinc finger domain 2B): Potency 50118.7 nM
- EHMT2 (euchromatic histone lysine methyltransferase 2): Potency 8436.8 nM
- KYAT1 (kynurenine aminotransferase 1)
